MRX5 (Saccharomyces cerevisiae): relations recorded in curated interaction databases

MRX5 interacts with CCR4 (BioGRID) [PMID 29158339]; NSL1 (IntAct) [PMID 14690591]; PWP2 (IntAct) [PMID 16554755]; RFC2 (IntAct) [PMID 14690591]; UTP18 (IntAct) [PMID 16554755]; UTP6 (IntAct) [PMID 16554755].